Organism: Dictyostelium discoideum
Source: Gene Ontology annotations
Aspect: cellular component
Evidence codes: IEA electronic annotation

Genes annotated directly (2):
- DDB_G0275277 (hypothetical protein): part of, IEA
- DDB_G0302588 (RanBP2-type zinc finger): part of, IEA

GO term: protein kinase 5 complex
A protein complex that has protein serine/threonine kinase activity; in mammals composed of catalytic subunit CDK5 and regulatory subunits CDK5R1 or CDK5R2. Contrary to its gene symbol, CDK5 is not cyclin-dependent.
Identifier: GO:0016533
Parent terms: is a serine/threonine protein kinase complex
